LCN2 (Homo sapiens): relations recorded in curated interaction databases

LCN2 interacts with AGPAT1 (BioGRID) [PMID 33961781]; ALDH7A1 (IntAct/BioGRID) [PMID 32296183]; ALKBH4 (IntAct/BioGRID) [PMID 32296183]; APTX (BioGRID) [PMID 33961781]; ASB10 (IntAct/BioGRID) [PMID 32296183]; ASCL1 (BioGRID) [PMID 33961781]; ASPH (IntAct/BioGRID) [PMID 32296183]; ATP6AP2 (BioGRID) [PMID 33961781]; BEX2 (IntAct/BioGRID) [PMID 32296183]; BMF (IntAct/BioGRID) [PMID 32296183]; C18orf21 (BioGRID) [PMID 33961781]; C1orf35 (BioGRID) [PMID 33961781]; CAMLG (IntAct/BioGRID) [PMID 32296183]; CCNC (IntAct/BioGRID) [PMID 32296183, 33961781]; CCR1 (BioGRID) [PMID 33961781]; CDSN (BioGRID) [PMID 32296183]; CERS3 (BioGRID) [PMID 33961781]; CHIC2 (IntAct/BioGRID) [PMID 32296183]; CIMIP1 (IntAct/BioGRID) [PMID 32296183]; CLMP (IntAct/BioGRID) [PMID 32296183]; CSGALNACT1 (BioGRID) [PMID 33961781]; CTDSP2 (IntAct/BioGRID) [PMID 32296183]; CTU1 (DIP) [PMID 21209336]; CYP3A43 (BioGRID) [PMID 33961781]; DDX19B (IntAct/BioGRID) [PMID 26186194, 28514442].
LCN2 interacts with DDX31 (IntAct/BioGRID) [PMID 28514442, 33961781]; DKK2 (BioGRID) [PMID 33961781]; DPPA3 (BioGRID) [PMID 33961781]; EBF2 (BioGRID) [PMID 33961781]; EGFL8 (BioGRID) [PMID 33961781]; EHHADH (IntAct/BioGRID) [PMID 32296183]; ELAVL1 (DIP) [PMID 21209336]; ELOA2 (BioGRID) [PMID 33961781]; EMC4 (BioGRID) [PMID 33961781]; ERCC3 (BioGRID) [PMID 33961781]; ESR2 (BioGRID) [PMID 29509190]; FAAP20 (IntAct/BioGRID) [PMID 32296183]; FAM25A (BioGRID) [PMID 32296183]; FAM25C (IntAct/BioGRID) [PMID 32296183]; FAM25G (BioGRID) [PMID 32296183]; FCN1 (BioGRID) [PMID 33961781]; FMNL2 (BioGRID) [PMID 33961781]; FNDC5 (BioGRID) [PMID 33961781]; FOXN3 (BioGRID) [PMID 33961781]; FSTL1 (BioGRID) [PMID 33961781]; GABPA (BioGRID) [PMID 33961781]; GID8 (IntAct/BioGRID) [PMID 27173435]; GJB5 (BioGRID) [PMID 33961781]; GNG8 (BioGRID) [PMID 33961781]; HCN1 (BioGRID) [PMID 33961781].
LCN2 interacts with HDDC2 (IntAct/BioGRID) [PMID 32296183]; HGF (HPRD) [PMID 15637066]; HNF4A (BIND) [PMID 14988562]; HNRNPA1 (BioGRID) [PMID 25324306]; HPX (DIP) [PMID 21209336]; INSC (BioGRID) [PMID 33961781]; IQUB (BioGRID) [PMID 33961781]; IRAK2 (IntAct/BioGRID) [PMID 32707033]; ITGA9 (IntAct/BioGRID) [PMID 28514442, 33961781]; ITLN2 (BioGRID) [PMID 33961781]; KAT8 (BioGRID) [PMID 35831314]; KIR3DS1 (IntAct/BioGRID) [PMID 26186194, 28514442, 33961781]; KLHL11 (BioGRID) [PMID 33961781]; KLK10 (BioGRID) [PMID 33961781]; L2HGDH (IntAct/BioGRID) [PMID 26186194, 28514442, 33961781]; LAIR2 (IntAct/BioGRID) [PMID 32296183]; LCE3A (IntAct) [PMID 32296183]; LNPEP (IntAct/BioGRID) [PMID 32296183]; LRP2 (HPRD) [PMID 15670845]; LRRC10 (BioGRID) [PMID 33961781]; LY96 (IntAct/BioGRID) [PMID 32296183]; MAGED4 (IntAct/BioGRID) [PMID 32296183]; MAGED4B (IntAct/BioGRID) [PMID 32296183]; MBD4 (BioGRID) [PMID 33961781]; MMP2 (BioGRID/HPRD) [PMID 7683678].
LCN2 interacts with MMP9 (IntAct/DIP/HPRD) [PMID 10339412, 18077379]; MOCS3 (DIP) [PMID 21209336]; MSRB3 (IntAct/BioGRID) [PMID 32296183]; MYDGF (IntAct/BioGRID) [PMID 32296183]; NDUFB2 (BioGRID) [PMID 32296183]; NEIL2 (IntAct/BioGRID) [PMID 32296183]; NFAM1 (BioGRID) [PMID 33961781]; NFE2L2 (IntAct) [PMID 34591642]; NPPA (IntAct/BioGRID) [PMID 28514442, 33961781]; NPTN (BioGRID) [PMID 33961781]; NRSN1 (BioGRID) [PMID 33961781]; NSUN2 (DIP) [PMID 21209336]; NT5C1A (BioGRID) [PMID 33961781]; NUDT3 (BioGRID) [PMID 33961781]; OAZ1 (BioGRID) [PMID 33961781]; ODAPH (IntAct/BioGRID) [PMID 32296183]; OGT (DIP) [PMID 21209336]; OR2A4 (BioGRID) [PMID 33961781]; P4HB (IntAct/BioGRID) [PMID 32296183]; PCP4 (BioGRID) [PMID 33961781]; PDE4DIP (IntAct/BioGRID) [PMID 28514442, 33961781]; PDIA4 (IntAct/BioGRID) [PMID 32296183]; PELI1 (IntAct/BioGRID) [PMID 32296183]; PHF11 (BioGRID) [PMID 33961781]; PICK1 (IntAct/BioGRID) [PMID 32296183].
LCN2 interacts with PIN1 (IntAct/BioGRID) [PMID 32296183]; PINK1 (BioGRID) [PMID 33961781]; POLL (IntAct/BioGRID) [PMID 32296183]; POU4F2 (IntAct/BioGRID) [PMID 32296183]; PPP2R2B (BioGRID) [PMID 33961781]; PRKAA2 (IntAct/BioGRID) [PMID 32296183]; PRPF8 (DIP) [PMID 21209336]; PTDSS1 (BioGRID) [PMID 33961781]; PTPRF (BioGRID) [PMID 33961781]; PTRH1 (IntAct/BioGRID) [PMID 32296183]; RAMP2 (IntAct/BioGRID) [PMID 32296183]; RHBDD1 (BioGRID) [PMID 33961781]; RIPK4 (IntAct/BioGRID) [PMID 32707033]; RIPPLY3 (BioGRID) [PMID 33961781]; RNF115 (BioGRID) [PMID 33961781]; RNF25 (IntAct/BioGRID) [PMID 28514442]; RNF8 (BioGRID) [PMID 35831895]; RPS2P32 (BioGRID) [PMID 33961781]; SARAF (BioGRID) [PMID 33961781]; SCNM1 (IntAct/BioGRID) [PMID 32296183]; SEC61G (IntAct/BioGRID) [PMID 32296183]; SFMBT1 (IntAct/BioGRID) [PMID 24981860]; SFXN4 (BioGRID) [PMID 33961781]; SGTA (IntAct/BioGRID) [PMID 32296183]; SGTB (IntAct/BioGRID) [PMID 32296183].
LCN2 interacts with SH2D3A (BioGRID) [PMID 33961781]; SINHCAF (IntAct/BioGRID) [PMID 28514442, 33961781]; SLC25A6 (BioGRID) [PMID 33961781]; SLC37A4 (BioGRID) [PMID 33961781]; SNCA (IntAct) [PMID 20340160]; SNX27 (IntAct/BioGRID) [PMID 28514442, 33961781]; SSUH2 (BioGRID) [PMID 33961781]; ST6GALNAC6 (BioGRID) [PMID 33961781]; ST7 (BioGRID) [PMID 33961781]; STX17 (BioGRID) [PMID 33961781]; TBC1D21 (IntAct/BioGRID) [PMID 32296183]; TBC1D22B (IntAct/BioGRID) [PMID 28514442, 33961781]; TEFM (BioGRID) [PMID 33961781]; TF (DIP) [PMID 21209336]; THAP10 (BioGRID) [PMID 33961781]; TIMM10 (BioGRID) [PMID 33961781]; TMEM176B (BioGRID) [PMID 33961781]; TOR2A (BioGRID) [PMID 33961781]; TRAPPC2L (IntAct/BioGRID) [PMID 32296183]; TREX2 (BioGRID) [PMID 33961781]; TRH (IntAct/BioGRID) [PMID 32296183]; TRIAP1 (IntAct/BioGRID) [PMID 32296183]; TRIM32 (IntAct/BioGRID) [PMID 32296183]; TSG101 (IntAct/BioGRID) [PMID 32296183]; TSPAN6 (BioGRID) [PMID 33961781].
LCN2 interacts with TTC23 (IntAct/BioGRID) [PMID 32296183]; TUBA8 (BioGRID) [PMID 32296183]; TXN2 (IntAct/BioGRID) [PMID 32296183]; UBASH3A (IntAct/BioGRID) [PMID 32296183]; UBE2F (IntAct/BioGRID) [PMID 32296183]; UBE2U (BioGRID) [PMID 33961781]; UBE3A (BioGRID) [PMID 31329371]; UBQLN1 (IntAct/BioGRID) [PMID 32296183]; UBQLN2 (IntAct/BioGRID) [PMID 32296183]; UGT1A10 (IntAct/BioGRID) [PMID 26186194, 28514442, 33961781]; UPF1 (DIP) [PMID 21209336]; UPK1A (BioGRID) [PMID 33961781]; URM1 (IntAct/DIP) [PMID 21209336]; USP47 (DIP) [PMID 21209336]; USP48 (BioGRID) [PMID 36607699]; VEGFA (IntAct) [PMID 32296183]; VEZF1 (IntAct/BioGRID) [PMID 32296183]; XRN2 (IntAct/BioGRID) [PMID 32296183]; ZBED1 (IntAct/BioGRID) [PMID 32296183]; ZDHHC6 (BioGRID) [PMID 33961781]; ZFPL1 (BioGRID) [PMID 33961781]; ZIC1 (IntAct/BioGRID) [PMID 28514442].